# Myeloid cells, Heart

Organism: Mus musculus
Source: singleCellBase
Tissue: Heart

Markers, PMID 29545365 (9):
- Adgre1 (adhesion G protein-coupled receptor E1)
- Ccr2 (C-C motif chemokine receptor 2)
- Cd14 (CD14 antigen)
- Cd209a (CD209a antigen)
- Cd68 (CD68 antigen)
- Csf1r (colony stimulating factor 1 receptor)
- Itgax (integrin alpha X)
- Lgals3 (lectin, galactose binding, soluble 3)
- Ly6c2 (lymphocyte antigen 6 family memberC2)

Markers, PMID 29545366 (6):
Adgre1, Fcer1g, Itgam, Itgax, Ly6c1, Ly6g

Markers, PMID 30830865 (4):
Adgre1 Csf1r Cd68 Cd14

Markers, PMID 30912746 (7):
Cd68, Ifitm6, Itgam, Lrg1, Mcemp1, Sell, Sirpd

Markers, PMID 30943771 (3):
Cd14 Cebpb Ptprc

Markers, PMID 30943771 (3):
- Cd14 (CD14 antigen)
- Ptprc (protein tyrosine phosphatase receptor type C)
- Cebpb (CCAAT/enhancer binding protein beta)

Markers, PMID 30943771 (3):
- Cd14 (CD14 antigen)
- Cebpb (CCAAT/enhancer binding protein beta)
- Ptprc (protein tyrosine phosphatase receptor type C)

Markers, PMID 30943771 (3):
- Cd14 (CD14 antigen)
- Cebpb (CCAAT/enhancer binding protein beta)
- Ptprc (protein tyrosine phosphatase receptor type C)

Markers, PMID 31271750 (2):
- Lyz2 (lysozyme 2)
- Spp1 (secreted phosphoprotein 1)

Markers, PMID 32521264 (1):
Fcer1g

Subtypes: Canonical myeloid cell, monocyte, and macrophages; M1 monocyte; Monocytes/macrophages
Papers: Single-Cell RNA-Seq Reveals the Transcriptional Landscape and Heterogeneity of Aortic Macrophages in Murine Atherosclerosis | Atlas of the Immune Cell Repertoire in Mouse Atherosclerosis Defined by Single-Cell RNA-Sequencing and Mass Cytometry | Single-cell analysis of fate-mapped macrophages reveals heterogeneity, including stem-like properties, during atherosclerosis progression and regression | Single-cell expression profiling reveals dynamic flux of cardiac stromal, vascular and immune cells in health and injury | Adventitial Cell Atlas of wt (Wild Type) and ApoE (Apolipoprotein E)-Deficient Mouse Defined by Single-Cell RNA Sequencing
